Regulator (lncRNA or gene): PCSEAT (prostate cancer expressed EZH2 associated transcript)
Species: Homo sapiens
Database: LncTarD

Positively regulated targets (1):
- EZH2 (enhancer of zeste 2 polycomb repressive complex 2 subunit): Prostate cancer, ceRNA(miR-143-3p;miR-24-2-5p), cell proliferation(+); PMID 29803673
